Phenotype: osteopetrosis
Species: Mus musculus
Database: Mouse Genome Informatics, Mammalian Phenotype annotations of single-gene genotypes
Description: excessive formation of dense trabecular bone and excessive calcified cartilage formation; may lead to anemia and extramedullary hematopoiesis
Identifier: MP:0000067
Parent terms: is a increased bone mass

Genes whose perturbation gives this phenotype (34):
- Acp5 (acid phosphatase 5, tartrate resistant): Acp5<tm1Ahdm>/Acp5<tm1Ahdm> PMID:8898228; Acp5<tm1Ahdm>/Acp5<+> PMID:8898228
- Atp6v0d2 (ATPase, H+ transporting, lysosomal V0 subunit D2): Atp6v0d2<tm1Ywc>/Atp6v0d2<tm1Ywc> PMID:17128270
- Ccdc154 (coiled-coil domain containing 154): Ccdc154<ntl>/Ccdc154<ntl> PMID:20121924
- Clcn7 (chloride channel, voltage-sensitive 7): Clcn7<tm1Tjj>/Clcn7<tm1Tjj> PMID:11207362; Clcn7<tm2Tjj>/Clcn7<tm2Tjj> PMID:11207362; Clcn7<tm4.1Tjj>/Clcn7<tm4.1Tjj> PMID:20430974; 5 more
- Col1a1 (collagen, type I, alpha 1): Col1a1<tm1Jae>/Col1a1<tm1Jae> PMID:12933685
- Csf1 (colony stimulating factor 1 (macrophage)): Csf1<op>/Csf1<op> PMID:1262696; Csf1<tm1.2Sabw>/Csf1<tm1.2Sabw> PMID:21958845
- Csf1r (colony stimulating factor 1 receptor): Csf1r<tm1Ers>/Csf1r<tm1Ers> PMID:11756160
- Ctsk (cathepsin K): Ctsk<tm1Vuo>/Ctsk<tm1Vuo> PMID:15664014; Ctsk<tm1Psa>/Ctsk<tm1Psa> PMID:9811821; Ctsk<tm1Ypl>/Ctsk<tm1Ypl> PMID:17210673; 1 more
- Dcstamp (dendrocyte expressed seven transmembrane protein): Dcstamp<tm1Suda>/Dcstamp<tm1Suda> PMID:16061724
- Esrra (estrogen related receptor, alpha): Esrra<tm1Vgi>/Esrra<tm1Vgi> PMID:20519122
- Fermt3 (fermitin family member 3): Fermt3<tm1Ref>/Fermt3<tm1Ref> PMID:18278053
- Fos (Fos proto-oncogene, AP-1 transcription factor subunit): Fos<tm1Wag>/Fos<tm1Wag> PMID:11069886; Fos<tm1Wag>/Fos<tm1Wag> PMID:1465144; Fos<tm1Wag>/Fos<tm2(Fosl1)Wag> PMID:11069886
- Gab2 (growth factor receptor bound protein 2-associated protein 2): Gab2<tm1Pngr>/Gab2<tm1Pngr> PMID:15750601
- Gsn (gelsolin): Gsn<tm1Djk>/Gsn<tm1Djk> PMID:10684249
- Hcst (hematopoietic cell signal transducer): Hcst<tm1.1Cln>/Hcst<tm1.1Cln> PMID:19251634
- Jdp2 (Jun dimerization protein 2): Jdp2<tm1Aki>/Jdp2<tm1Aki> PMID:23200825
- Kl (klotho): Kl<kl>/Kl<kl> PMID:12446599
- Lep (leptin): Lep<ob>/Lep<ob> PMID:10660043
- Lrrk1 (leucine-rich repeat kinase 1): Lrrk1<tm1.1Smo>/Lrrk1<tm1.1Smo> PMID:23526378
- Mitf (melanogenesis associated transcription factor): Mitf<Mi-Crc>/Mitf<Mi-Crc>; Mitf<Mi>/Mitf<Mi>; Mitf<mi-di>/Mitf<mi-di> PMID:4092923; 3 more
- Mmp9 (matrix metallopeptidase 9): Mmp9<tm1Tvu>/Mmp9<tm1Tvu> PMID:9590175
- Nfkb2 (nuclear factor of kappa light polypeptide gene enhancer in B cells 2, p49/p100): Nfkb2<Lym1>/Nfkb2<Lym1> PMID:18025196
- Ostm1 (osteopetrosis associated transmembrane protein 1): Ostm1<gl>/Ostm1<gl> PMID:12627228; Ostm1<om>/Ostm1<om> PMID:23160729
- Sbno2 (strawberry notch 2): Sbno2<tm1.1Aki>/Sbno2<tm1.1Aki> PMID:23980096
- Siglec15 (sialic acid binding Ig-like lectin 15): Siglec15<tm1Yohi>/Siglec15<tm1Yohi> PMID:23238125
- Snx10 (sorting nexin 10): Snx10<tm1a(EUCOMM)Raba>/Snx10<tm1a(EUCOMM)Raba> PMID:25811986; Snx10<em1Ael>/Snx10<em1Ael> PMID:32278070; Snx10<em2Ael>/Snx10<em2Ael> PMID:32278070
- Spi1 (Spi-1 proto-oncogene): Spi1<tm1Rpd>/Spi1<tm1Rpd> PMID:17588474
- Src (src proto-oncogene, non-receptor tyrosine kinase): Src<tm1Sor>/Src<tm1Sor> PMID:1997203
- Tcirg1 (T cell, immune regulator 1, ATPase, H+ transporting, lysosomal V0 protein A3): Tcirg1<oc>/Tcirg1<oc> PMID:3998439; Tcirg1<tm1Ypl>/Tcirg1<tm1Ypl> PMID:10581033
- Tnfrsf11a (tumor necrosis factor receptor superfamily, member 11a, NFKB activator): Tnfrsf11a<del8>/Tnfrsf11a<del8> PMID:15355564; Tnfrsf11a<tm1Wjb>/Tnfrsf11a<tm1Wjb> PMID:11051546; Tnfrsf11a<tm1Imx>/Tnfrsf11a<tm1Imx> PMID:10500098; 2 more
- Tnfsf11 (tumor necrosis factor (ligand) superfamily, member 11): Tnfsf11<tm1Ywc>/Tnfsf11<tm1Ywc> PMID:22836362; Tnfsf11<tm1Pngr>/Tnfsf11<tm1Pngr> PMID:11051546; Tnfsf11<tm1.2Htaka>/Tnfsf11<tm1.2Htaka> PMID:21909105; 3 more
- Traf6 (TNF receptor-associated factor 6): Traf6<tm1Mak>/Traf6<tm1Mak> PMID:10215628; Traf6<tm1Jino>/Traf6<tm1Jino> PMID:10421844; Traf6<tm1Ywc>/Traf6<tm1Ywc> PMID:14499111
- Trp53 (transformation related protein 53): Trp53<tm2.1Tyj>/Trp53<+> PMID:15607980
- Tyrobp (TYRO protein tyrosine kinase binding protein): Tyrobp<tm1Ttk>/Tyrobp<tm1Ttk> PMID:12569157; Tyrobp<tm1.1Viv>/Tyrobp<tm1.1Viv> PMID:15632019; Tyrobp<tm1Lll>/Tyrobp<tm1Lll> PMID:15073337
